Pyricularia oryzae 70-15: curated Gene Ontology annotations (part 1 of 3)
Source: UniProt-GOA
Evidence codes: EXP inferred from experiment; IC inferred by curator; IDA direct assay; IGC genomic context; IMP mutant phenotype; IPI physical interaction; ISS sequence or structural similarity; NAS non-traceable author statement; ND no data; RCA reviewed computational analysis; TAS traceable author statement

3'-5' DNA helicase activity (molecular function, GO:0043138)
- MPH1 (ATP-dependent DNA helicase MPH1): enables, ISS

3,4-dihydroxy-2-butanone-4-phosphate synthase activity (molecular function, GO:0008686)
- RIB3 (3,4-dihydroxy-2-butanone 4-phosphate synthase): enables, EXP PMID:11053863

5S rRNA binding (molecular function, GO:0008097)
- MGG_01078 (Brix domain-containing protein): enables, ISS

9,12-octadecadienoate 8-hydroperoxide 8S-isomerase activity (molecular function, GO:0052879)
- MGG_13239 (7,8-linoleate diol synthase): enables, EXP PMID:25121983; enables, EXP PMID:20023302

ATP binding (molecular function, GO:0005524)
- MGG_12920 (RNA polymerase II elongator complex subunit): enables, ISS
- MGG_07524 (Low-temperature viability protein ltv1): enables, ISS

ATP citrate synthase activity (molecular function, GO:0003878)
- MGG_07749 (Biotrophy-associated secreted protein 2): enables, RCA

ATP hydrolysis activity (molecular function, GO:0016887)
- MGG_12920: enables, ISS
- SSB1 (Heat shock protein SSB1): enables, ISS
- MGG_18135 (Mitochondrial ATPase): enables, ISS
- INO80 (Chromatin-remodeling ATPase INO80): enables, ISS
- MPH1: enables, ISS
- RRP3 (ATP-dependent rRNA helicase RRP3): enables, ISS

ATP-dependent polydeoxyribonucleotide 5'-hydroxyl-kinase activity (molecular function, GO:0046404)
- MGG_12920: enables, ISS

DNA replication origin binding (molecular function, GO:0003688)
- MGG_03248 (ARS binding protein 2): enables, ISS

DNA-binding transcription activator activity, RNA polymerase II-specific (molecular function, GO:0001228)
- MGG_01990 (BZIP domain-containing protein): enables, EXP PMID:35055065

DNA-directed RNA polymerase activity (molecular function, GO:0003899)
- MGG_03321 (RNA polymerase II-associated protein RBA50): enables, ISS

FMN binding (molecular function, GO:0010181)
- MGG_01925 (Bifunctional cytochrome P450/NADPH--P450 reductase): enables, IGC PMID:17324274

GTPase activator activity (molecular function, GO:0005096)
- MGG_06700 (Rab-GAP TBC domain-containing protein): enables, ISS

Hsp70 protein binding (molecular function, GO:0030544)
- MGG_07730 (DNL-type domain-containing protein): enables, ISS

L-glutamine transmembrane transporter activity (molecular function, GO:0015186)
- MGG_08827 (Amino acid transporter transmembrane domain-containing protein): enables, ISS

L-isoleucine transmembrane transporter activity (molecular function, GO:0015188)
- MGG_08827: enables, ISS

L-tyrosine transmembrane transporter activity (molecular function, GO:0005302)
- MGG_08827: enables, ISS

MAP kinase activity (molecular function, GO:0004707)
- PMK1 (Mitogen-activated protein kinase PMK11): enables, IDA PMID:8946911

MAP kinase kinase activity (molecular function, GO:0004708)
- MKK2 (Mitogen-activated protein kinase kinae MKK2): enables, IDA PMID:28799700
- MST7 (Mitogen-activated protein kinase kinae MST7): enables, IDA PMID:15749760

N-acetylglucosaminylphosphatidylinositol deacetylase activity (molecular function, GO:0000225)
- MGG_05020 (N-acetylglucosaminylphosphatidylinositol deacetylase): enables, ISS

NADH dehydrogenase activity (molecular function, GO:0003954)
- CBR1 (NADH-cytochrome b5 reductase 1): enables, ISS

PAMP receptor decoy activity (molecular function, GO:0140320)
- MGG_08054 (chitinase): enables, IDA (part of effector-mediated suppression of host pattern-triggered immunity; occurs in host apoplast) PMID:30610168

RNA binding (molecular function, GO:0003723)
- MGG_10116 (H/ACA ribonucleoprotein complex non-core subunit NAF1): enables, ISS
- MGG_00632 (Cell differentiation protein rcd1): enables, ISS
- MGG_13006 (THUMP domain-containing protein): enables, ISS

S-adenosylmethionine-dependent methyltransferase activity (molecular function, GO:0008757)
- EFM4 (Protein-lysine N-methyltransferase EFM4): enables, ISS
- MGG_09217 (carnosine N-methyltransferase): enables, ISS

U6 snRNA binding (molecular function, GO:0017070)
- CWC2 (Pre-mRNA-splicing factor CWC2): enables, ISS

acyltransferase activity, transferring groups other than amino-acyl groups (molecular function, GO:0016747)
- MGG_08856 (Membrane-bound O-acyltransferase domain-containing protein 1): enables, ISS

adenylylsulfate kinase activity (molecular function, GO:0004020)
- MGG_06348 (Adenylyl-sulfate kinase): enables, TAS PMID:32125494

alpha,alpha-trehalase activity (molecular function, GO:0004555)
- NTH1 (Cytosolic neutral trehalase): enables, ISS

alpha-L-arabinofuranosidase activity (molecular function, GO:0046556)
- abfB (Alpha-L-arabinofuranosidase B): enables, EXP PMID:27764242

aminopeptidase activity (molecular function, GO:0004177)
- MGG_09481 (Leucine aminopeptidase 2): enables, ISS

beta-glucosidase activity (molecular function, GO:0008422)
- cel3A (Beta-glucosidase cel3A): enables, EXP PMID:21626020
- cel3B (Beta-glucosidase cel3A): enables, EXP PMID:21626020

calcium ion binding (molecular function, GO:0005509)
- MGG_01045 (Arrestin C-terminal-like domain-containing protein): enables, ISS

calcium-dependent phospholipid binding (molecular function, GO:0005544)
- MGG_06847 (Annexin A7): enables, RCA

carbohydrate transmembrane transporter activity (molecular function, GO:0015144)
- MGG_06893 (Glycerophosphocholine acyltransferase 1): enables, ISS

cation binding (molecular function, GO:0043169)
- MGG_05383 (Hemerythrin-like domain-containing protein): enables, ISS

cellulase activity (molecular function, GO:0008810)
- cel12B (Endoglucanase cel12B): enables, EXP PMID:20680265
- cel12C (Endoglucanase cel12C): enables, ISS
- cel12A (Endoglucanase cel12A): enables, EXP PMID:20680265
- egl1 (Endoglucanase 1): enables, EXP PMID:18247030

cellulose 1,4-beta-cellobiosidase activity (molecular function, GO:0016162)
- cel6A (1,4-beta-D-glucan cellobiohydrolase CEL6A): enables, EXP PMID:20709852

ceramide glucosyltransferase activity (molecular function, GO:0008120)
- MGG_10668 (Ceramide glucosyltransferase): enables, EXP PMID:11443131

chitin binding (molecular function, GO:0008061)
- MGG_08054: enables, IDA PMID:30610168

chitinase activity (molecular function, GO:0004568)
- MGG_08054: enables, IDA (part of conidium formation) PMID:30610168

chromatin binding (molecular function, GO:0003682)
- MGG_12920: enables, ISS

clathrin binding (molecular function, GO:0030276)
- MGG_04616 (ENTH domain-containing protein): enables, ISS

cutinase activity (molecular function, GO:0050525)
- CUT1 (Cutinase CUT1): enables, ISS
- CUT2 (Cutinase CUT2): enables, IMP PMID:17704215

cyclin-dependent protein serine/threonine kinase regulator activity (molecular function, GO:0016538)
- MGG_02088 (PHO85 cyclin-6): enables, ISS

cytochrome-b5 reductase activity, acting on NAD(P)H (molecular function, GO:0004128)
- CBR1: enables, ISS

cytochrome-b5 reductase activity, acting on NADH (molecular function, GO:0090524)
- CBR1: enables, ISS

cytochrome-c peroxidase activity (molecular function, GO:0004130)
- CCP1 (Cytochrome c peroxidase, mitochondrial): enables, ISS

delta(3,5)-delta(2,4)-dienoyl-CoA isomerase activity (molecular function, GO:0051750)
- DCI1 (Delta(3,5)-Delta(2,4)-dienoyl-CoA isomerase): enables, ISS

diacylglycerol diphosphate phosphatase activity (molecular function, GO:0000810)
- MGG_12462 (Phosphatidic acid phosphatase type 2/haloperoxidase domain-containing protein): enables, ISS

dolichyl pyrophosphate Glc2Man9GlcNAc2 alpha-1,2-glucosyltransferase activity (molecular function, GO:0106073)
- ALG10 (Dol-P-Glc:Glc(2)Man(9)GlcNAc(2)-PP-Dol alpha-1,2-glucosyltransferase): enables, ISS

electron transfer activity (molecular function, GO:0009055)
- MGG_01925: enables, IGC PMID:17324274

epoxide hydrolase activity (molecular function, GO:0004301)
- MGG_09481: enables, ISS

ferrous iron transmembrane transporter activity (molecular function, GO:0015093)
- MGG_00993 (Vacuolar iron transporter Ccc1): enables, ISS

glycosyltransferase activity (molecular function, GO:0016757)
- GT2 (Type 2 glycosyltransferase): enables, IMP PMID:31484736
- MGG_13744 (MIPC synthase): enables, ISS

guanyl-nucleotide exchange factor activity (molecular function, GO:0005085)
- MGG_02923 (GDP/GTP exchange factor Sec2 N-terminal domain-containing protein): enables, ISS
- MGG_07913 (Endosomal peripheral membrane protein): enables, ISS

heat shock protein binding (molecular function, GO:0031072)
- MGG_00814 (Activator of Hsp90 ATPase AHSA1-like N-terminal domain-containing protein): enables, ISS

heme binding (molecular function, GO:0020037)
- MGG_05215 (Cytochrome P450 71A23): enables, IGC PMID:17324274
- MGG_07247 (Cytochrome P450): enables, IGC PMID:17324274
- MGG_08795 (Cytochrome P450): enables, IGC PMID:17324274
- MGG_04605 (Cytochrome P450 3A12): enables, IGC PMID:17324274
- MGG_05787 (Cytochrome P450): enables, IGC PMID:17324274
- MGG_07795 (Pisatin demethylase): enables, IGC PMID:17324274
- MGG_00832 (Cytochrome P450): enables, IGC PMID:17324274
- MGG_10724 (Cytochrome P450 monooxygenase): enables, IGC PMID:17324274
- MGG_09156 (Ent-kaurene oxidase): enables, IGC PMID:17324274
- MGG_08947 (Cytochrome P450): enables, IGC PMID:17324274
- MGG_00572 (Cytochrome P450): enables, IGC PMID:17324274
- MGG_01391 (Ent-kaurene oxidase): enables, IGC PMID:17324274
- ABA1 (Cytochrome P450 monooxygenase ABA1): enables, IGC PMID:17324274
- MGG_05235 (Pisatin demethylase): enables, IGC PMID:17324274
- MGG_10070 (Averantin oxidoreductase): enables, IGC PMID:17324274
- MGG_09920 (Cytochrome P450 52A5): enables, IGC PMID:17324274
- MGG_03821 (Cytochrome P450 3A19): enables, IGC PMID:17324274
- MGG_10071 (Cytochrome P450 52E2): enables, IGC PMID:17324274
- CYP4 (Cytochrome P450 monooxygenase CYP4): enables, IGC PMID:17324274
- MGG_02272 (Ent-kaurene oxidase): enables, IGC PMID:17324274
- MGG_03830 (Averantin oxidoreductase): enables, IGC PMID:17324274
- MGG_01925: enables, IGC PMID:17324274
- MGG_05854 (Cytochrome P450 3A24): enables, IGC PMID:17324274
- MGG_04432 (Cytochrome P450 51): enables, IGC PMID:17324274
- MGG_16917 (Cytochrome P450 monooxygenase): enables, IGC PMID:17324274
- MGG_03352 (3-hydroxyphenylacetate 6 hydroxylase): enables, IGC PMID:17324274
- MGG_08494 (Cytochrome P450 52A13): enables, IGC PMID:17324274

histone H3K14 deacetylase activity, hydrolytic mechanism (molecular function, GO:0031078)
- MGG_01076 (Histone deacetylase): enables, ISS

histone H3K9 deacetylase activity, hydrolytic mechanism (molecular function, GO:0032129)
- MGG_01076: enables, ISS

histone deacetylase activity (molecular function, GO:0004407)
- MGG_01076: enables, ISS
- MGG_06043 (Histone deacetylase domain-containing protein): enables, ISS

hydrolase activity (molecular function, GO:0016787)
- MGG_00872 (Adenosine 5'-monophosphoramidase HNT1): enables, ISS

identical protein binding (molecular function, GO:0042802)
- MGG_02875 (Kelch-domain-containing protein): enables, ISS

iron ion binding (molecular function, GO:0005506)
- MGG_05215: enables, IGC PMID:17324274
- MGG_07247: enables, IGC PMID:17324274
- MGG_08795: enables, IGC PMID:17324274
- MGG_04605: enables, IGC PMID:17324274
- MGG_05787: enables, IGC PMID:17324274
- MGG_07795: enables, IGC PMID:17324274
- MGG_00832: enables, IGC PMID:17324274
- MGG_10724: enables, IGC PMID:17324274
- MGG_09156: enables, IGC PMID:17324274
- MGG_08947: enables, IGC PMID:17324274
- MGG_00572: enables, IGC PMID:17324274
- MGG_01391: enables, IGC PMID:17324274
- ABA1: enables, IGC PMID:17324274
- MGG_05235: enables, IGC PMID:17324274
- MGG_10070: enables, IGC PMID:17324274
- MGG_09920: enables, IGC PMID:17324274
- MGG_03821: enables, IGC PMID:17324274
- MGG_10071: enables, IGC PMID:17324274
- CYP4: enables, IGC PMID:17324274
- MGG_02272: enables, IGC PMID:17324274
- MGG_03830: enables, IGC PMID:17324274
- MGG_01925: enables, IGC PMID:17324274
- MGG_05854: enables, IGC PMID:17324274
- MGG_04432: enables, IGC PMID:17324274
- MGG_16917: enables, IGC PMID:17324274
- MGG_03352: enables, IGC PMID:17324274
- MGG_08494: enables, IGC PMID:17324274

isocitrate lyase activity (molecular function, GO:0004451)
- ICL1 (Isocitrate lyase): enables, ISS

linoleate 11-lipoxygenase activity (molecular function, GO:0050584)
- MGG_08499 (Manganese lipoxygenase): enables, IDA PMID:26264916

linoleate 8R-lipoxygenase activity (molecular function, GO:0052878)
- MGG_13239: enables, EXP PMID:20023302; enables, EXP PMID:25121983

linoleate 9S-lipoxygenase activity (molecular function, GO:1990136)
- MGG_08499: enables, IDA PMID:26264916

mRNA N6-methyladenosine dioxygenase activity (molecular function, GO:1990931)
- ALKB1 (N6-methyladenosine RNA demethylase ALKB1): enables, ISS

mRNA binding (molecular function, GO:0003729)
- MGG_03758 (Uncharacterized protein): enables, ISS

mRNA dihydrouridine synthase activity (molecular function, GO:0106414)
- DUS3 (tRNA-dihydrouridine(47) synthase [NAD(P)(+)]): enables, ISS

mRNA m(6)A methyltransferase activity (molecular function, GO:0001734)
- MTA1 (N6-methyladenosine RNA methyltransferase MTA1): enables, EXP PMID:30535195; enables, EXP PMID:35338654

magnesium ion binding (molecular function, GO:0000287)
- MGG_01311 (LNS2/PITP domain-containing protein): enables, ISS

manganese ion transmembrane transporter activity (molecular function, GO:0005384)
- MGG_00993: enables, ISS

mannosyltransferase activity (molecular function, GO:0000030)
- MGG_13744: enables, ISS

metal ion binding (molecular function, GO:0046872)
- MGG_07795: enables, IGC PMID:17324274
- MGG_00832: enables, IGC PMID:17324274
- ABA1: enables, IGC PMID:17324274
- MGG_10070: enables, IGC PMID:17324274
- MGG_09920: enables, IGC PMID:17324274
- MGG_03821: enables, IGC PMID:17324274
- MGG_01925: enables, IGC PMID:17324274
- MGG_16917: enables, IGC PMID:17324274
- MGG_03352: enables, IGC PMID:17324274
- MGG_08494: enables, IGC PMID:17324274

methylisocitrate lyase activity (molecular function, GO:0046421)
- ICL1: enables, ISS

molecular_function (molecular function, GO:0003674)
- MGG_12594 (Tetraspanin): enables, ND
- MGG_03957 (EamA domain-containing protein): enables, ND
- MGG_13132 (Uncharacterized protein): enables, ND
- MGG_08041 (Extracellular metalloprotease MGG_08041): enables, ND

molybdopterin synthase activity (molecular function, GO:0030366)
- cnxH (Molybdopterin synthase catalytic subunit): contributes to, ISS

monooxygenase activity (molecular function, GO:0004497)
- MGG_05215: enables, IGC PMID:17324274
- MGG_07247: enables, IGC PMID:17324274
- MGG_08795: enables, IGC PMID:17324274
- MGG_04605: enables, IGC PMID:17324274
- MGG_05787: enables, IGC PMID:17324274
- MGG_07795: enables, IGC PMID:17324274
- MGG_00832: enables, IGC PMID:17324274
- MGG_10724: enables, IGC PMID:17324274
- MGG_09156: enables, IGC PMID:17324274
- MGG_08947: enables, IGC PMID:17324274
- MGG_00572: enables, IGC PMID:17324274
- MGG_01391: enables, IGC PMID:17324274
- ABA1: enables, IGC PMID:17324274
- MGG_05235: enables, IGC PMID:17324274
- MGG_10070: enables, IGC PMID:17324274
- MGG_09920: enables, IGC PMID:17324274
- MGG_03821: enables, IGC PMID:17324274
- MGG_10071: enables, IGC PMID:17324274
- CYP4: enables, IGC PMID:17324274
- MGG_02272: enables, IGC PMID:17324274
- MGG_03830: enables, IGC PMID:17324274
- MGG_01925: enables, IGC PMID:17324274
- MGG_05854: enables, IGC PMID:17324274
- MGG_04432: enables, IGC PMID:17324274
- MGG_16917: enables, IGC PMID:17324274
- MGG_03352: enables, IGC PMID:17324274
- MGG_08494: enables, IGC PMID:17324274

nuclear export signal receptor activity (molecular function, GO:0005049)
- SSB1: enables, IMP PMID:30776962

nucleotide binding (molecular function, GO:0000166)
- MGG_00872: enables, ISS
- MGG_07524: enables, ISS

oligopeptide transmembrane transporter activity (molecular function, GO:0035673)
- MGG_10200 (OPT family small oligopeptide transporter): enables, ISS
- MGG_01452 (Sexual differentiation process protein isp4): enables, ISS

oxidoreductase activity (molecular function, GO:0016491)
- MGG_07795: enables, IGC PMID:17324274
- MGG_00832: enables, IGC PMID:17324274
- ABA1: enables, IGC PMID:17324274
- MGG_10070: enables, IGC PMID:17324274
- MGG_09920: enables, IGC PMID:17324274
- MGG_03821: enables, IGC PMID:17324274
- MGG_01925: enables, IGC PMID:17324274
- MGG_16917: enables, IGC PMID:17324274
- MGG_03352: enables, IGC PMID:17324274
- MGG_08494: enables, IGC PMID:17324274

oxidoreductase activity, acting on paired donors, with incorporation or reduction of molecular oxygen (molecular function, GO:0016705)
- MGG_05235: enables, IGC PMID:17324274
- MGG_10070: enables, IGC PMID:17324274
- MGG_03830: enables, IGC PMID:17324274

oxidoreductase activity, acting on paired donors, with incorporation or reduction of molecular oxygen, reduced flavin or flavoprotein as one donor, and incorporation of one atom of oxygen (molecular function, GO:0016712)
- MGG_08947: enables, IGC PMID:17324274
- MGG_09920: enables, IGC PMID:17324274
- MGG_03821: enables, IGC PMID:17324274
- MGG_10071: enables, IGC PMID:17324274
- MGG_08494: enables, IGC PMID:17324274

phosphatidate phosphatase activity (molecular function, GO:0008195)
- MGG_01311: enables, TAS PMID:35191164; enables, ISS

phosphatidylinositol binding (molecular function, GO:0035091)
- MGG_01047 (PH domain-containing protein): enables, ISS

phosphatidylinositol transfer activity (molecular function, GO:0008526)
- SFH5 (Phosphatidylinositol transfer protein SFH5): enables, ISS

phospholipid binding (molecular function, GO:0005543)
- MGG_07310 (Polarized growth protein Boi2): enables, ISS

phosphoprotein phosphatase activity (molecular function, GO:0004721)
- MGG_06937 (Mitochondrial import inner membrane translocase subunit TIM50): enables, ISS

polyubiquitin modification-dependent protein binding (molecular function, GO:0031593)
- STS1 (Tethering factor for nuclear proteasome STS1): enables, ISS

pre-mRNA binding (molecular function, GO:0036002)
- CWC2: enables, ISS

protein binding (molecular function, GO:0005515)
- RAM1 (Protein farnesyltransferase subunit beta): enables, IPI with UniProtKB:G4MZY8 PMID:31250536; enables, IPI with UniProtKB:G4N1S3 PMID:31250536

protein disulfide isomerase activity (molecular function, GO:0003756)
- MGG_02085 (Sulfhydryl oxidase): enables, ISS

protein farnesyltransferase activity (molecular function, GO:0004660)
- RAM1: contributes to, EXP (part of establishment of protein localization to plasma membrane; has input UniProtKB:G4MZY8) PMID:31250536; enables, ISS

protein kinase activator activity (molecular function, GO:0030295)
- MGG_07284 (Target-rapamycin complex subunit LST8): enables, ISS

protein kinase inhibitor activity (molecular function, GO:0004860)
- MGG_00153 (Sphingolipid long chain base-responsive protein LSP1): enables, ISS

protein serine kinase activity (molecular function, GO:0106310)
- HOG1 (Mitogen-activated protein kinase HOG1): enables, ISS
- GSK1 (Glycogen synthase kinase 1): enables, EXP PMID:30776962
- MST7: enables, EXP PMID:15749760
- ATG1 (Serine/threonine-protein kinase ATG1): enables, ISS
- PMK1: enables, EXP PMID:8946911

protein serine/threonine kinase activity (molecular function, GO:0004674)
- ATG1: enables, IMP PMID:17416896

protein-lysine-acetyltransferase activity (molecular function, GO:0061733)
- HAT1 (Histone acetyltransferase type B catalytic subunit): enables, EXP PMID:30776962

protein-membrane adaptor activity (molecular function, GO:0043495)
- MGG_09477 (Uncharacterized protein): enables, RCA
- STS1: enables, ISS
- MGG_04913 (Cyanovirin-N domain-containing protein): enables, RCA
- MGG_04093 (Uncharacterized protein): enables, RCA

proton-transporting ATP synthase activity, rotational mechanism (molecular function, GO:0046933)
- MGG_04135 (Mitochondrial F1F0 ATP synthase subunit F): enables, ISS

pyruvate dehydrogenase (acetyl-transferring) activity (molecular function, GO:0004739)
- MGG_10569 (Pyruvate dehydrogenase E1 component subunit beta): enables, ISS

rRNA binding (molecular function, GO:0019843)
- MGG_00087 (Brix domain-containing protein): enables, ISS

rRNA primary transcript binding (molecular function, GO:0042134)
- MGG_01078: enables, ISS

riboflavin synthase activity (molecular function, GO:0004746)
- MGG_04586 (Riboflavin synthase): enables, ISS

ribonucleoprotein complex binding (molecular function, GO:0043021)
- MGG_01087 (Bms1-type G domain-containing protein): enables, ISS

scytalone dehydratase activity (molecular function, GO:0030411)
- SDH1 (Scytalone dehydratase): enables, EXP PMID:10913266; enables, EXP PMID:10320327; enables, EXP PMID:10386945

signal peptidase activity (molecular function, GO:0009003)
- SEC11 (Signal peptidase complex catalytic subunit SEC11): enables, ISS

small GTPase binding (molecular function, GO:0031267)
- MGG_06025 (Protein YIP): enables, ISS

snoRNA binding (molecular function, GO:0030515)
- MGG_03270 (U3 small nucleolar RNA-associated protein 22): enables, ISS
- MGG_07008 (Nucleolar protein 58): enables, ISS
- UTP10 (U3 small nucleolar RNA-associated protein 10): enables, ISS

structural constituent of cell wall (molecular function, GO:0005199)
- MGG_07997 (Cell wall mannoprotein PIR1-like C-terminal domain-containing protein): enables, ISS

structural constituent of ribosome (molecular function, GO:0003735)
- RSM25 (Small ribosomal subunit protein mS23): enables, ISS
- MGG_01113 (Plectin/eS10 N-terminal domain-containing protein): enables, ISS
- MGG_08906 (Large ribosomal subunit protein mL43): enables, ISS

thiol oxidase activity (molecular function, GO:0016972)
- MGG_02085: enables, ISS

transmembrane transporter activity (molecular function, GO:0022857)
- MGG_06893: enables, ISS
- MGG_06605 (DUF895 domain membrane protein): enables, ISS

ubiquitin binding (molecular function, GO:0043130)
- MGG_02516 (CUE domain-containing protein): enables, ISS
- MGG_08745 (UAS domain-containing protein): enables, ISS

zinc ion binding (molecular function, GO:0008270)
- MGG_09481: enables, ISS
- MGG_06916 (Transcription elongation factor 1 homolog): enables, ISS

'de novo' cotranslational protein folding (biological process, GO:0051083)
- EGD1 (Nascent polypeptide-associated complex subunit beta): involved in, ISS

DNA damage response (biological process, GO:0006974)
- MGG_04147 (Proteasome maturation factor UMP1): involved in, ISS
- STS1: involved in, ISS

DNA repair (biological process, GO:0006281)
- ALKB1: involved in, ISS

DNA replication initiation (biological process, GO:0006270)
- MGG_03248: involved in, ISS
- MGG_04434 (DNA replication complex GINS protein PSF1): involved in, ISS

DNA-templated transcription (biological process, GO:0006351)
- MGG_03615 (MIP18 family-like domain-containing protein): involved in, ISS

DNA-templated transcription elongation (biological process, GO:0006354)
- MGG_00632: involved in, ISS

DNA-templated transcription initiation (biological process, GO:0006352)
- MGG_00632: involved in, ISS

ERAD pathway (biological process, GO:0036503)
- NPL4 (Nuclear protein localization protein 4): involved in, ISS

GPI anchor biosynthetic process (biological process, GO:0006506)
- MGG_05020: involved in, ISS

Golgi vesicle transport (biological process, GO:0048193)
- MGG_06735 (Protein CASP): involved in, ISS

MAPK cascade (biological process, GO:0000165)
- MKK2: involved in, IDA PMID:28799700
- MST7: involved in, IDA PMID:15749760
- PMK1: involved in, IDA PMID:8946911

Mo-molybdopterin cofactor biosynthetic process (biological process, GO:0006777)
- cnxH: involved in, ISS

RNA processing (biological process, GO:0006396)
- MGG_07532 (Mitochondrial membrane protein Pet127): involved in, ISS

RNA splicing, via transesterification reactions (biological process, GO:0000375)
- MGG_01095 (U4/U6.U5 tri-snRNP-associated protein snu66): involved in, ISS

Rho protein signal transduction (biological process, GO:0007266)
- MGG_07310: involved in, ISS

abscisic acid biosynthetic process (biological process, GO:0009688)
- ABA2 (Cytochrome P450 monooxygenase ABA2): involved in, ISS PMID:26648962
- ABA1: involved in, ISS PMID:26648962
- ABA4 (Short-chain dehydrogenase/reductase ABA4): involved in, IMP PMID:26648962

actin cortical patch assembly (biological process, GO:0000147)
- MGG_04616: involved in, ISS

actin cytoskeleton organization (biological process, GO:0030036)
- MGG_01047: involved in, ISS
- MGG_03291 (Protein SDA1): involved in, ISS

actin filament organization (biological process, GO:0007015)
- MGG_04616: involved in, ISS

aerobic respiration (biological process, GO:0009060)
- MGG_02657 (Cytochrome c oxidase assembly protein COX16, mitochondrial): involved in, ISS
- MGG_08906: involved in, ISS

amino acid metabolic process (biological process, GO:0006520)
- MGG_05247 (NAD-specific glutamate dehydrogenase): involved in, RCA
- MGG_03231 (Pentachlorophenol 4-monooxygenase): involved in, RCA
- MGG_10380 (cystathionine gamma-lyase): involved in, RCA
- MGG_06095 (Cysteine dioxygenase): involved in, RCA
- MGG_02378 (Glutamate decarboxylase): involved in, RCA
